Capaaa
Caenorhabditis elegans, WormBase anatomy annotations

embryonic cell

Identifier: WBbt:0006126
Parent terms: is a embryonic cell

Genes expressed here (2):
- hcp-3 (Histone H3-like centromeric protein hcp-3): uncertain, WBPaper00005281
- R144.3 (C2H2-type domain-containing protein): WBPaper00040986
